Organism: Homo sapiens
Source: miEAA, miRPathDB Reactome mature

microRNAs (11):
hsa-miR-107, hsa-miR-1287-5p, hsa-miR-144-5p, hsa-miR-16-5p, hsa-miR-186-5p, hsa-miR-222-3p, hsa-miR-223-3p, hsa-miR-324-5p, hsa-miR-6816-3p, hsa-miR-760, hsa-miR-92a-3p

microRNA set: Chaperonin-mediated protein folding
